melatonin biosynthetic process
Saccharomyces cerevisiae S288C, Gene Ontology annotations

The chemical reactions and pathways resulting in the formation of melatonin (N-acetyl-5-methoxytryptamine).

Identifier: GO:0030187
Synonyms: melatonin anabolism; melatonin biosynthesis; melatonin formation; melatonin synthesis
Parent terms: is a melatonin metabolic process; is a indole-containing compound biosynthetic process; is a hormone biosynthetic process
Aspect: biological process
Evidence codes: IMP mutant phenotype

Genes annotated directly (1):
- IAT4 (Iat4p): involved in, IMP PMID:40344241
